PMC9762330-can-21-2555 Supplementary Table 1 suppst1.xlsx-Full PIK3CA Network-gene2 PIK3CA
Homo sapiens, Enrichr library Rummagene kinases

Study: PMC9762330
Set type: gene sets mined from supplementary tables of open-access papers
Resource: https://rummagene.com/

Genes (17):
RB1 RBL2 ARID1A CTCF BAP1 NF2 TP53 KDM6A ROBO2 SIAH1 NFIA RHOBTB1 WDR11 ARID5B SMAD4 RUNX1 PTEN
